Organism: Homo sapiens
Source: Harmonizome dataset GeneSigDB Published Gene Signatures
Set type: PubMedID
Association: gene-PubMedID associations by PubMedID of publication reporting gene signature
Measurement: association by data aggregation

Genes (518):
AARS1, ABCB10, ABCE1, ABHD5, ACSL1, ACTL6A, AFG3L1P, AIMP2, ALG11, ALKBH1, ANAPC10, ANKRD1, ANKRD11, ANKRD26, ANKRD37, ANKRD49, ANKRD6, AP1S2, AP4E1, APCDD1, AQP1, AREG, ARHGEF18, ARMC1, ARMC6,
ARMC8, ARV1, ASB1, ASNS, ATP1B1, ATP6V0A2, AXL, BAG4, BBS12, BBS7, BBS9, BCAT1, BDNF, BNC1, BPGM, BRD7, BRF2, BUB3, BYSL, BZW1, C10orf88, C11orf97, C9orf72, CAAP1, CAMK2D,
CBFB, CC2D2A, CCAR1, CCDC43, CCDC80, CCL2, CCL5, CCN1, CCN3, CCNB1IP1, CCSAP, CCT4, CDKN1A, CDKN2AIP, CENPU, CEP76, CERT1, CFAP97, CGAS, CGREF1, CHAMP1, CHD8, CHDH, CIAO2B, CLCF1,
CLCN3, CLEC4D, CMTR2, CNEP1R1, CNOT7, COBLL1, COG2, COG8, COL5A3, COL6A3, COPS7B, CORO2A, CPE, CPSF2, CRNKL1, CRYAB, CSF2RA, CSNK1G3, CSNK2A2, CSRNP1, CSTF1, CSTF2, CTU2, CUL4A, CXCL10,
CYB5B, CYLD, CYRIB, CYTIP, DCAF15, DCPH1, DCTD, DCTN6, DCUN1D2, DDX19B, DDX28, DDX39A, DHODH, DHPS, DIMT1, DIS3, DIXDC1, DKC1, DNAJA4, DNAJB1, DPH3, DR1, DSE, DSG2, DTWD1,
DUS2, DUS4L, E2F2, EAF1, EDC4, EGLN1, EIF2S2, EIF4E, EIF4G2, EIF5, EIPR1, ELAVL1, ELMOD1, ELMOD2, ELOVL7, ELP1, EMC6, EMP2, EPDR1, EPS8, ERCC8, ETNK1, ETV3, EXO5, FAM110C,
FAM156A, FAR1, FASTKD1, FASTKD4, FBP2, FBXO33, FKBP11, FLACC1, FLRT3, FLT4, FSAF1, FSTL3, FUBP1, FUT4, GABARAPL2, GALNT2, GALNT7, GART, GCLM, GCSH, GDAP2, GFER, GFOD1, GIN1, GINS3,
GIPC2, GLG1, GMFB, GNB4, GNG11, GNPAT, GOLGA7, GPATCH4, GPD2, GPN2, GPR146, GPR176, GPX1, GSDME, GSPT1, GSTA4, GTF2E2, GTPBP3, H1-0, HARS1, HAUS2, HBEGF, HCCS, HDIP1, HEATR3,
HIRA, HMGB2, HNRNPAB, HOXB5, HSPA1B, HSPBAP1, HUS1, IDO1, IER2, IFRD1, IL24, IL2RG, ING1, INTS10, INTS13, INTS2, INTS5, ITFG1, ITGB1, ITPA, KATNBL1, KBTBD8, KCNK6, KCTD11, KCTD4,
KCTD9, KDM8, KIF21A, KLHL2, KLK10, KMT5B, KPNA2, KRAS, KRR1, KRT10, KRT27, LAMC3, LANCL2, LCA5, LCE1F, LCORL, LDAF1, LEPROTL1, LIAS, LIPG, LNPK, LRP11, LRRC28, LRRC59, LSM1,
LSM4, LSM6, LTBP1, LYAR, LYPLA1, MACROD2, MAGT1, MAK16, MAP1B, MAP6, MATN2, MBTPS2, MCF2L, MCM5, MEAK7, MED8, MGARP, MGLL, MINDY3, MITD1, MMGT1, MON1B, MORC3, MPHOSPH6, MREG,
MRPL19, MRPL35, MRPS18B, MRPS31, MTHFD2, MTHFD2L, MTHFSD, MTM1, MTMR11, MTMR9, MYO5A, N4BP1, NAA15, NAA16, NAA25, NARS2, NAT2, NAV3, NCBP1, NDRG4, NDUFB7, NECAP1, NIF3L1, NINL, NIP7,
NIPAL1, NOAZFP, NOB1, NPPB, NR2C2AP, NRP1, NSD3, NT5DC1, NTPCR, NUBP1, NUBP2, NUP133, NUP93, NUTF2, OASL, ODC1, OGFOD1, OGT, OLFM1, ORC2, ORC4, ORC5, OSBPL8, PAQR3, PARD3,
PCMT1, PCYT1B, PDE12, PDE5A, PDF, PDP2, PDSS1, PGBD1, PHEX, PHIP, PHTF2, PINX1, PIP5K1B, PLAA, PLAT, PLEK2, PLEKHG4, PLPBP, POLB, POLR1E, POLR1F, POLR2C, PPIP5K2, PPP1R11, PPP2CA,
PPP2R5C, PREB, PRKACA, PRMT7, PRSS23, PSMD1, PSMD7, PTCD2, PTP4A1, PUS7L, PVR, PWP1, QNG1, RAB4A, RAN, RAPGEF3, RAPGEF5, RBFOX2, RBM14, RBM34, RBMX, REPIN1, REXO4, RFWD3, RIN1,
RIOK3, RIOX2, RLIM, RND1, RNF170, RNF39, RNGTT, RPRD2, RPS13, RWDD4, SACS, SALL1, SAP30, SCOC, SEC13, SEH1L, SELENOI, SELENOW, SEMA5A, SERBP1, SERPINB2, SERPINB6, SERPINB7, SERTAD1, SETD6,
SF3B3, SGF29, SGK1, SGMS2, SH3GL3, SIPA1L2, SLC16A3, SLC18A2, SLC19A1, SLC25A24, SLC25A36, SLC25A5, SLC36A4, SLC39A14, SLC7A6, SLC7A6OS, SMAD5, SMARCA5, SMIM7, SMYD4, SNAPC3, SNORA32, SNORA66, SNORA72, SNORA73A,
SNORA8, SNORD14D, SNX25, SORBS1, SPCS3, SPIRE2, SPRR1A, SRSF1, SRSF11, STEAP1, STIMATE, STK4, TAF4B, TANGO6, TASOR, TASP1, TCAIM, TCAM1P, TDG, TDRD7, TENM4, TERF2, TFDP1, TFPI, TFRC,
THNSL1, THSD4, THUMPD3, TIGAR, TLK2, TM4SF1, TMEM208, TMEM45B, TOMM20, TPRKB, TPX2, TRAF1, TRAPPC11, TRAPPC5, TRIAP1, TRIM14, TRIM16, TRIM25, TRIM47, TRMT5, TRNT1, TSNAX, TSPAN2, TTC13, TTC9C,
TTPAL, TUBA1A, TUBB2B, TUBGCP4, TXNL1, TXNL4B, UBE3A, UBE3D, UBLCP1, UNKL, URB2, USP38, USP9X, UTP14A, UTP20, UTP23, UTP4, VMA21, VPS35, VPS36, VPS37A, VPS4A, VPS53, WARS1, WDR4,
WRN, WWC1, WWP2, XPO4, YAE1, YOD1, ZCCHC10, ZDHHC2, ZDHHC24, ZNF143, ZNF207, ZNF251, ZNF326, ZNF438, ZNF445, ZNF7, ZNF878, ZPR1

Gene list: 18081427-TableS7
Study: PMID:18081427
Link: http://genesigdb.org/genesigdb/signaturedetail.jsp?signatureId=18081427-TableS7
